# GOBP_REGULATION_OF_PROGRAMMED_NECROTIC_CELL_DEATH

Organism: Homo sapiens
Source: MSigDB 2026.2.Hs, GO biological process

regulation of programmed necrotic cell death

Members (45):
- TSPO (translocator protein)
- MIR221 (microRNA 221)
- BIRC2 (baculoviral IAP repeat containing 2)
- FADD (Fas associated via death domain)
- CYLD (CYLD lysine 63 deubiquitinase)
- CAV1 (caveolin 1)
- PRKN (parkin RBR E3 ubiquitin protein ligase)
- MIR92A1 (microRNA 92a-1)
- MIR101-1 (microRNA 101-1)
- MIR214 (microRNA 214)
- LTB (lymphotoxin beta)
- TP53 (tumor protein p53)
- RIPK1 (receptor interacting serine/threonine kinase 1)
- BOK (BCL2 family apoptosis regulator BOK)
- AIFM1 (apoptosis inducing factor mitochondria associated 1)
- PELI1 (pellino E3 ubiquitin protein ligase 1)
- CASP8 (caspase 8)
- MIR22 (microRNA 22)
- RIPK3 (receptor interacting serine/threonine kinase 3)
- MAP3K7 (mitogen-activated protein kinase kinase kinase 7)
- ASAH1 (N-acylsphingosine amidohydrolase 1)
- MIR103A1 (microRNA 103a-1)
- SPATA2 (spermatogenesis associated 2)
- SLC25A4 (solute carrier family 25 member 4)
- CASP2 (caspase 2)
- YBX3 (Y-box binding protein 3)
- MIR223 (microRNA 223)
- ZBP1 (Z-DNA binding protein 1)
- MUTYH (mutY DNA glycosylase)
- LTBR (lymphotoxin beta receptor)
- ADPRS (ADP-ribosylserine hydrolase)
- LTA (lymphotoxin alpha)
- TMEM215 (transmembrane protein 215)
- PARP1 (poly(ADP-ribose) polymerase 1)
- BIRC3 (baculoviral IAP repeat containing 3)
- FZD9 (frizzled class receptor 9)
- OGT (O-linked N-acetylglucosamine (GlcNAc) transferase)
- NUPR1 (nuclear protein 1, transcriptional regulator)
- NOL3 (nucleolar protein 3)
- ARHGEF2 (Rho/Rac guanine nucleotide exchange factor 2)
- MIR485 (microRNA 485)
- CFLAR (CASP8 and FADD like apoptosis regulator)
- CASP6 (caspase 6)
- ITCH (itchy E3 ubiquitin protein ligase)
- MIR107 (microRNA 107)

Exact source: GO:0062098
